Gene list: stmn1
Organism: Homo sapiens
Source: Harmonizome dataset GeneRIF Biological Term Annotations
Set type: biological term
Association: gene-biological term associations from literature-supported statements describing functions of genes
Measurement: association by literature curation
stathmin 1. This gene belongs to the stathmin family of genes. It encodes a ubiquitous cytosolic phosphoprotein proposed to function as an intracellular relay integrating regulatory signals of the cellular environment. The encoded protein is involved in the regulation of the microtubule filament system by destabilizing microtubules. It prevents assembly and promotes disassembly of microtubules. Multiple transcript variants encoding different isoforms have been found for this gene. [provided by RefSeq, Feb 2009] (NCBI Entrez Gene Database, 3925)

Genes (12):
- CAV2 (caveolin 2)
- CDKN1B (cyclin dependent kinase inhibitor 1B)
- ERCC1 (ERCC excision repair 1, endonuclease non-catalytic subunit)
- LRRC4 (leucine rich repeat containing 4)
- MIR101-1 (microRNA 101-1)
- MIR223 (microRNA 223)
- PPARG (peroxisome proliferator activated receptor gamma)
- S100A2 (S100 calcium binding protein A2)
- STMN1 (stathmin 1)
- SYK (spleen associated tyrosine kinase)
- TOP2A (DNA topoisomerase II alpha)
- TP53 (tumor protein p53)
